# ZNF501 (zinc finger protein 501)

Organism: Homo sapiens
Source: ChEA3 tissue library, breast
Content: genes co-expressed with the factor in samples of this tissue

Co-expressed genes (300):
RPL29P23, GRIN2B, TRMT112P4, NWD2, SNX9, RP11-382A18.3, AKR1B1P2, TRIP10, GTF2F2P1, SSMEM1, SPANXN1, DPPA5P1, WI2-88277B6.1, POTEB2, HSPE1P1, AF146191.8, SPANXN5, RP11-313I2.8, EIF4EBP2P3, CDX2, RP11-568G20.2, RPL29P29, IRGC, RP11-232A1.2, OR3B1P,
RP11-93K22.7, RP11-529A4.5, KRTAP20-3, RP11-59D5__B.3, OR51G2, AC008265.2, RP11-187E13.3, RP11-497J7.4, TUBB7P, OR5BQ1P, TPM3P4, RPL30P10, RP11-419N10.6, OR6C73P, OR2AS2P, RP11-560G2.2, RP11-676F20.2, ZNF619P1, RPS28P1, RP11-339D20.1, OR2D3, DNM1P17, ENSAP1, RP11-1396O13.22, OR5B10P,
RP11-147B8.4, PLA2G2F, OR8B8, RP11-320J16.1, IGLVI-63, OR51A7, AC009518.3, RP11-160C18.5, ATP1B1P1, TP53TG3E, KCTD9P4, RP13-150K15.1, CTAGE10P, RP11-414C16.1, OC90, EI24P4, BOLA3P2, RP11-592N21.1, REXO1L6P, TBC1D3F, SIGLEC28P, BORCS7-ASMT, OR2AS1P, OR13D1, RP5-1049N15.2,
OR8G2P, RP11-788M5.3, RP11-453D16.2, RP5-1163L11.2, RPL17P12, HSP90B3P, RP11-160H12.3, RP11-1281K21.2, KB-226F1.5, OR5J2, MRM3P1, RP11-167P22.4, AHCYP7, CTD-2033A16.2, HNRNPA1P23, MGAT2P1, SMAD9, RP11-25I15.1, RP11-266L9.4, UBIAD1, EPHA10, DNAAF3, TUBB8B, EIF4BP5, CCNQP1,
TPRX1P1, YTHDC1, TP53TG3, TRGVA, RP11-766H1.1, TP53TG3C, NMB, GUCA1C, RP11-429P7.1, RPS6P2, HOXD10, OR51J1, KIR2DS2, RP11-101K23.1, HNRNPCL4, RP11-747H12.7, NFATC2, RP11-177N22.2, THAP12P8, AC016831.6, MCHR2, LA16C-60G3.8, STOX2, SNX18P10, ELL2P4,
RP11-113C12.8, TRBV24-1, RP11-143H17.1, GABRA6, REXO1L10P, PCNPP3, OR2K2, MRPL57P6, RP11-494K3.2, CTAGE14P, RP11-468N14.4, RP6-191P20.3, RP11-29H23.5, MTNR1B, AWAT1, RP11-296O14.1, MED15P1, MTATP6P7, RP11-384C12.1, RP11-436P7.2, RP11-268P4.2, KRTAP20-1, RNF185, SMAP2, NXPE4,
PATE1, ALG1L7P, NR1H5P, TENT5D, ZNF177, VN1R3, OLFM5P, TOMM20P2, CPLX4, NCAPGP2, CYP2C44, PSMC1P2, RP11-216M21.4, COX6B1P1, RP11-50O21.1, CNN2P10, SAGE1, CYCSP53, CYP3A7, C18orf63, PRR30, XKRX, RPL12P5, RBM22P3, RPS24P14,
AC136352.1, RP11-432M8.10, RP11-407P15.1, CPEB3, POTEB3, RASSF4, GPR78, RPS27P25, OR2T6, CTAGE1, RP11-606M12.1, EXO5, UQCRFS1P2, PHB1P16, AP002884.2, RP11-578F21.3, CICP17, MCTS2, RP11-93K22.1, AP002414.1, KB-1562D12.2, TRBV11-1, RP11-93H12.3, GLP1R, CTB-75G16.1,
TFF2, APOOP5, TP53TG3F, C19orf47, REXO1L2P, CTB-49A3.1, MAP2K1P1, RP11-386I14.3, YIPF3, VIPR2, HMGB3P13, INMT, POTEB, RPL10P14, RP11-51L5.3, MYMK, PHB1P12, ADAM30, SCN5A, RP11-228M15.1, RP4-724P12.2, AHCYP5, BZW1P1, RARRES2P9, RP11-380D15.2,
SEPTIN7P8, ZNF350, LDHBP2, LYG2, PMM2P1, RP11-149F8.4, UBQLNL, GABRQ, AC079780.3, MATCAP2, RHBDL2, AP000351.4, ITGA2B, RP11-325K19.2, CICP22, ASIC5, CTD-2643K12.1, SPATA31E3P, CEP128, USP1, RP11-174O3.3, RP5-859M6.1, AK9, AC140725.8, RP11-734J24.1,
MYL12BP1, TEX264, AC005779.2, CTAGE3P, MTND4P16, LINC02693, PCDHGC5, RP11-420H19.3, KRTAP19-3, BSX, FAM9B, CHCHD3P1, RPS3AP15, OR1AB1P, PRSS38, NFKBIB, OR10T2, RP11-307F22.2, ARAP2, CEP164P1, GTF3AP1, TRAPPC13P1, ERGIC2, GJA8, TUBB8,
ZNF22, UTP6, RP11-546B8.6, CYP2A7P1, RP11-546B8.1, ARL2BPP3, ASB12, RHOG, CPPED1, DUXB, ACTR3BP3, AGT, PRKN, LYG1, OR5M7P, RP11-744D14.1, TENT4B, GOLGA8IP, MTND4LP3, RP11-277P12.6, CTD-2651B20.4, TGDS, DPY19L2P3, NOS2, FEZF1
